auxotrophy (fatty acid)
Candida albicans SC5314, Candida Genome Database phenotype annotations

Parent terms: is a auxotrophy

Genes whose perturbation gives this phenotype (1):
- FAS2 (trifunctional fatty acid synthase subunit): null, homozygous diploid, classical genetics PMID:9009352; null, homozygous diploid, classical genetics PMID:8828218
